# GOBP_CELLULAR_RESPONSE_TO_GLUCAGON_STIMULUS

Organism: Mus musculus
Source: MSigDB 2026.2.Mm, GO biological process

cellular response to glucagon stimulus

Members (12):
Adcy8, Ass1, Cps1, Gcg, Gcgr, Glp1r, Glp2r, Gnas, Got1, Pck1, Prkaca, Prkar1a

Exact source: GO:0071377
